# regulation protein catabolic process at postsynapse

Organism: Macaca mulatta
Source: Gene Ontology annotations
Aspect: biological process
Evidence codes: IEA electronic annotation

Any process that modulates the frequency, rate or extent of the chemical reactions and pathways resulting in the breakdown of a protein at the postsynapse.

Genes annotated directly (2):
- EGLN1 (egl-9 family hypoxia inducible factor 1): involved in, IEA
- CUL3 (cullin 3): involved in, IEA

Identifier: GO:0140252
Parent terms: is a regulation protein catabolic process at synapse
